HEC251_ENDOMETRIUM
Homo sapiens, Harmonizome dataset CCLE Cell Line Proteomics

Endometrial Carcinoma cell line (Cancer Cell Line Encyclopedia)

Link: https://depmap.org/portal/cell_line/HEC251_ENDOMETRIUM
Set type: cell line
Association: gene-cell line associations by differential expression of genes across cell lines
Measurement: protein expression by mass spectrometry

Genes (331):
PIP4P1, TSC1, ZFYVE27, RASA2, NAA25, CLPTM1L, CASKIN1, H1-0, DNAL4, PLCG1, ARFGAP3, RRAGA, DOP1B, UXT, REST, OTUD4, MTCH1, DNAL1, DHX32, FARSA, KBTBD4, GIT2, ATF6B, ZFAND1, IRF9,
BHLHE40, CDC34, VSNL1, ARLN, MBOAT2, MOB1B, COQ6, SYNE3, PUS3, TCEAL5, RCCD1, ABRAXAS2, HDIP1, PIN4, JAGN1, HLA-A, PGM3, TRAPPC13, SERPINB6, MITD1, SEPTIN3, STAT3, STAT2, TRAFD1, CDH11,
EPHA5, TANC2, MIA2, CCDC77, NPC2, ARHGAP17, CFAP298, GSTP1, CAPZB, INTS13, RAP1GDS1, PABPC1, CLINT1, AKT3, AGO1, PITRM1, PGPEP1, UBA52, PTPN18, COX5A, NOL6, VPS18, KSR1, SEPTIN9, DCAF13,
ZNF277, CYCS, BUB1, MOXD1, PUSL1, EEFSEC, PRDX3, SH3GLB1, EP300, RPS6KA4, MAML1, SCP2, RPL21, TXNL1, MPLKIP, NHSL3, TCHP, RMP64, AHSG, SATB1, CCSER2, FRMD6, MAP4, AQR, RUVBL1,
LPCAT3, ITPRID2, CALB2, PANK4, KLC1, NUMA1, NAA16, SAMSN1, WDR41, ACTR1B, CALML3, RC3H2, FAIM, EIF3C, SSRP1, GAPDH, FZD7, RBCK1, FCHO1, DPH7, AKR1D1, CHURC1, NDUFV2, PLCD3, NEDD8-MDP1,
NCOR2, CARD11, H1-4, PANX2, ZMIZ1, FMN1, PDPK1, PPP4R3B, HSD17B4, TMEM38B, ARHGDIA, MAP2, ANAPC7, CDC40, ECE2, THSD4, MITF, CDR2L, STK35, RPS6KA1, MTCO2P12, PIEZO2, ALDOA, KIF21B, RHOT1,
SERPINE1, ARAP3, USP40, GGA2, C17orf75, PSMB4, CD33, RNF149, CAMSAP2, C1orf226, TNNC2, VCL, SEC31A, PRPSAP1, SPATS2L, KEAP1, RNASEH2B, EEF1A2, EIF2B5, TMPPE, ZNF24, HDGF, ARF6, PELI2, VEZF1,
UBE2H, RECQL5, ORC4, DHX34, SRFBP1, EIF3F, MME, SPAG5, SBF1, GALK1, TSPAN3, SLC23A2, COA6, ZC3H14, BAIAP2, SMG8, SIK3, PRSS8, SEC16A, GPSM2, SH3KBP1, OTUB1, UGT1A6, HTATSF1, SRGAP3,
DCUN1D3, TMEM131, HDHD3, LZIC, INTS8, NECTIN4, CAPRIN1, FHOD1, TRAPPC8, HIBCH, TFAP2C, WDR33, UBE2M, INTS4, ATP7A, TMT1B, AP5Z1, ATXN2L, RAB4A, UBXN6, THOC6, UBR2, ATP5PO, ATF7IP, CTNNBL1,
EML2, PI4K2B, TINF2, PITX1, CCDC186, PAM, GATAD1, VPS28, SPIRE1, MRPS14, NANS, KHDRBS1, HYI, NEDD4, BAZ2A, KRT17, FAM89A, TMED9, BCL11B, CNTLN, RPL23A, NOL11, CBFA2T3, ADSL, CDK9,
HIKESHI, GLOD4, DAD1, SFXN3, PPP1R14B, DSC2, AAR2, TMEM9, RIGI, SLC25A10, FEZ2, FRK, MAP3K2, FAM241A, MKLN1, PSMD11, HPS3, DDX41, BRPF1, TPPP3, BOLA2, CHAF1B, RAB27B, RABEP2, CRTC1,
ERRFI1, RPL11, GARS1, LRRC59, SYNPO, ANAPC11, TBCD, CCDC32, ENOSF1, ESYT1, ANKRD28, ABL2, SLC52A1, SP100, MATN2, USP47, PLAA, INTS2, YY1, SPTBN2, CD63, SLC38A2, CTSK, PJA2, OAT,
FGFR2, SLC25A13, DCUN1D2, UBE2NL, UBE4B, PLK1, EXOC5, LRRC42, HSPB8, SELENBP1, GAN, KRT8, TMPO, ARVCF, HSP90B1, SULT1A1, BABAM1, SMC4, RERE, DYNC2I2, IRAK4, TOP1, SACK1F, NBL1, TGFBR1,
CBLL1, DENR, ANK2, TTC38, XRCC6, CHCHD6
